Set: negative regulation of cellular protein catabolic process (GO:1903363)
Species: Drosophila melanogaster
Database: FlyEnrichr library GO Biological Process GeneRIF
Set type: genes linked to the term through PubMed papers that mention both

Genes (17):
- AGO1 (Argonaute-1)
- Fur1 (Furin 1)
- prd (paired)
- wg (wingless)
- Jra (Jun-related antigen)
- myo (myoglianin)
- Clamp (Chromatin-linked adaptor for MSL proteins)
- chinmo (Chronologically inappropriate morphogenesis)
- PGRP-LF (Peptidoglycan recognition protein LF)
- Notum (notum)
- eve (even skipped)
- san (separation anxiety)
- dpp (decapentaplegic)
- vtd (verthandi)
- Nmnat (Nicotinamide mononucleotide adenylyltransferase)
- EcR (Ecdysone receptor)
- mir-8 (mir-8 stem loop)
